Organism: Homo sapiens
Source: Gene Ontology annotations
Aspect: biological process
Evidence codes: IBA biological aspect of ancestor; IDA direct assay; IEA electronic annotation; IMP mutant phenotype; ISS sequence or structural similarity; NAS non-traceable author statement

Genes annotated directly (13):
- ARL8B (ARF like GTPase 8B): involved in, IMP PMID:21802320
- CLN3 (CLN3 lysosomal/endosomal transmembrane protein, battenin): involved in, ISS; IEA
- PIKFYVE (phosphoinositide kinase, FYVE-type zinc finger containing): involved in, IDA PMID:28779020; IBA; IEA
- PLA2G5 (phospholipase A2 group V): involved in, ISS
- RAB20 (RAB20, member RAS oncogene family): involved in, IMP PMID:21255211
- RAB34 (RAB34, member RAS oncogene family): involved in, IMP PMID:21255211; IBA
- RAB39A (RAB39A, member RAS oncogene family): involved in, IMP PMID:21255211; IBA
- RAB7A (RAB7A, member RAS oncogene family): involved in, IMP PMID:21255211; IBA
- RAB7B (RAB7B, member RAS oncogene family): involved in, IBA
- SYT7 (synaptotagmin 7): involved in, ISS
- TMEM175 (transmembrane protein 175): involved in, IEA
- VIPAS39 (VPS33B interacting protein, apical-basolateral polarity regulator, spe-39 homolog): involved in, NAS PMID:27555442
- VPS33B (VPS33B late endosome and lysosome associated): involved in, NAS PMID:27555442

Complexes and other annotated entities (1):
- CHEVI tethering complex: involved in, NAS PMID:27555442

GO term: phagosome-lysosome fusion
The creation of a phagolysosome from a phagosome and a lysosome.
Identifier: GO:0090385
Parent terms: is a vesicle fusion; part of phagolysosome assembly
